Organism: Gallus gallus
Source: Gene Ontology annotations
Aspect: biological process
Evidence codes: IBA biological aspect of ancestor; IEA electronic annotation

Genes annotated directly (4):
- A0A8V0ZRL8: involved in, IEA; IBA
- DNAJC2 (DnaJ heat shock protein family (Hsp40) member C2): involved in, IEA
- PBDC1 (polysaccharide biosynthesis domain containing 1): involved in, IBA
- TELO2 (telomere maintenance 2): involved in, IBA

GO term: 'de novo' cotranslational protein folding
The process of assisting in the correct noncovalent assembly of the ribosome-bound nascent chains of a multidomain protein whilst other parts of the protein are still being translated.
Identifier: GO:0051083
Synonyms: 'de novo' co-translational protein folding; multidomain protein assembly; nascent polypeptide association
Parent terms: is a 'de novo' protein folding
